Organism: Schizosaccharomyces pombe
Source: Gene Ontology annotations
Aspect: molecular function
Evidence codes: EXP inferred from experiment; IEA electronic annotation; ISS sequence or structural similarity

Genes annotated directly (1):
- dus4: enables, EXP (part of tRNA dihydrouridine synthesis) PMID:34798057; ISS; IEA

GO term: tRNA-dihydrouridine20b synthase activity
Catalysis of the reaction: a 5,6-dihydrouracil20b in tRNA + NAD(P) = H+ + a uracil20b in tRNA + NAD(P)H.
Identifier: GO:0102267
Parent terms: is a tRNA dihydrouridine synthase activity
